cyclin-dependent protein serine/threonine kinase activator activity
Candida dubliniensis CD36, Gene Ontology annotations

Binds to and increases the activity of a cyclin-dependent protein serine/threonine kinase.

Identifier: GO:0061575
Parent terms: is a cyclin-dependent protein serine/threonine kinase regulator activity; is a protein serine/threonine kinase activator activity
Aspect: molecular function
Evidence codes: IEA electronic annotation

Genes annotated directly: enables, IEA (6):
- CLB2 (B-type cyclin)
- CD36_01660 (TFIIH complex kinase subunit)
- CKS1 (cyclin-dependent protein kinase regulatory subunit)
- CD36_03850 (uncharacterized protein)
- TFB3 (TFIIH/NER complex subunit)
- CLB4 (B-type cyclin)
